# Endometriosis of ovary

Organism: Homo sapiens
Source: Enrichr library DisGeNET
Set type: genes associated with a disease
Resource: https://www.disgenet.org

Genes (35):
- AKR1B1 (aldo-keto reductase family 1 member B)
- AKR1C1 (aldo-keto reductase family 1 member C1)
- AKR1C2 (aldo-keto reductase family 1 member C2)
- AKR1C3 (aldo-keto reductase family 1 member C3)
- APOA2 (apolipoprotein A2)
- AR (androgen receptor)
- BSG (basigin (Ok blood group))
- CDC42 (cell division cycle 42)
- CDH1 (cadherin 1)
- CYP1A1 (cytochrome P450 family 1 subfamily A member 1)
- DNMT3L (DNA methyltransferase 3 like)
- ESR1 (estrogen receptor 1)
- ETS1 (ETS proto-oncogene 1, transcription factor)
- FST (follistatin)
- GNRHR (gonadotropin releasing hormone receptor)
- HLA-DRB1 (major histocompatibility complex, class II, DR beta 1)
- HMOX1 (heme oxygenase 1)
- HOXA10 (homeobox A10)
- IL12B (interleukin 12B)
- MIR23A (microRNA 23a)
- MIR23B (microRNA 23b)
- MMP1 (matrix metallopeptidase 1)
- MMP2 (matrix metallopeptidase 2)
- MSH2 (mutS homolog 2)
- MUC1 (mucin 1, cell surface associated)
- NR4A1 (nuclear receptor subfamily 4 group A member 1)
- PTCH1 (patched 1)
- RASSF2 (Ras association domain family member 2)
- SHBG (sex hormone binding globulin)
- SNCG (synuclein gamma)
- SRA1 (steroid receptor RNA activator 1)
- TERT (telomerase reverse transcriptase)
- TGFB1 (transforming growth factor beta 1)
- TP53 (tumor protein p53)
- TYMP (thymidine phosphorylase)
